histone deacetylase regulator activity
Danio rerio, Gene Ontology annotations

Binds to and modulates the activity of histone deacetylase.

Identifier: GO:0035033
Parent terms: is a enzyme regulator activity
Aspect: molecular function
Evidence codes: IBA biological aspect of ancestor

Genes annotated directly (1):
- hopx (HOP homeobox): enables, IBA
